TBX21
Homo sapiens, Harmonizome dataset Pathway Commons Protein-Protein Interactions

T-box 21. This gene is a member of a phylogenetically conserved family of genes that share a common DNA-binding domain, the T-box. T-box genes encode transcription factors involved in the regulation of developmental processes. This gene is the human ortholog of mouse Tbx21/Tbet gene. Studies in mouse show that Tbx21 protein is a Th1 cell-specific transcription factor that controls the expression of the hallmark Th1 cytokine, interferon-gamma (IFNG). Expression of the human ortholog also correlates with IFNG expression in Th1 and natural killer cells, suggesting a role for this gene in initiating Th1 lineage development from naive Th precursor cells. [provided by RefSeq, Jul 2008] (NCBI Entrez Gene Database, 30009)

Link: http://www.ncbi.nlm.nih.gov/gene/30009
Set type: interacting protein
Association: protein-protein associations from low-throughput or high-throughput protein-protein interaction data
Measurement: association by data aggregation

Genes (9):
CREBBP, EP300, EXOC5, GATA3, HOXC11, SP1, UBC, USP10, ZNF490
